Organism: Xenopus tropicalis
Source: Alliance of Genome Resources disease annotations
Evidence codes: IEA electronic annotation

Associated genes (1):
- cspp1 (centrosome and spindle pole associated protein 1): implicated via orthology, IEA based on CSPP1 (Hsa)

Disease: Joubert syndrome 21
A Joubert syndrome that has material basis in homozygous or compound heterozygous mutation in the CSPP1 gene on chromosome 8q13.
Identifier: DOID:0110990
Synonyms: CSPP1-RELATED CONDITION; CSPP1-RELATED DISORDERS; JBTS21
Parent terms: is a Joubert syndrome
